Module: M15.23 Cell death
Species: Homo sapiens
Database: BloodGen3 blood transcription modules
Module aggregate: A2
Method: co-expression across 16 blood transcriptome conditions

Genes (41):
- ADSL (adenylosuccinate lyase)
- AIFM1 (apoptosis inducing factor mitochondria associated 1)
- AMMECR1L (AMMECR1 like)
- ASXL1 (ASXL transcriptional regulator 1)
- ATF5 (activating transcription factor 5)
- ATP13A1 (ATPase 13A1)
- ATP5MC1 (ATP synthase membrane subunit c locus 1)
- ATPAF1 (ATP synthase mitochondrial F1 complex assembly factor 1)
- B4GALT7 (beta-1,4-galactosyltransferase 7)
- FAAP20 (FA core complex associated protein 20)
- FANCE (FA complementation group E)
- FBXL6 (F-box and leucine rich repeat protein 6)
- FCSK (fucose kinase)
- GCDH (glutaryl-CoA dehydrogenase)
- HINFP (histone H4 transcription factor)
- KYAT1 (kynurenine aminotransferase 1)
- LOC402694
- LOC647361
- LSM2 (LSM2 homolog, U6 small nuclear RNA and mRNA degradation associated)
- MADD (MAP kinase activating death domain)
- MRPS18A (mitochondrial ribosomal protein S18A)
- NDUFB2 (NADH:ubiquinone oxidoreductase subunit B2)
- NDUFS7 (NADH:ubiquinone oxidoreductase core subunit S7)
- PARD6A (par-6 family cell polarity regulator alpha)
- PIGU (phosphatidylinositol glycan anchor biosynthesis class U)
- PRKRIP1 (PRKR interacting protein 1)
- PRPSAP2 (phosphoribosyl pyrophosphate synthetase associated protein 2)
- PSPC1 (paraspeckle component 1)
- RAPGEF1 (Rap guanine nucleotide exchange factor 1)
- RPS15A (ribosomal protein S15a)
- RPS9 (ribosomal protein S9)
- SEC61A1 (SEC61 translocon subunit alpha 1)
- SLC25A19 (solute carrier family 25 member 19)
- SLC2A8 (solute carrier family 2 member 8)
- SLC33A2 (solute carrier family 33 member 2)
- SLC37A4 (solute carrier family 37 member 4)
- SNAPC2 (small nuclear RNA activating complex polypeptide 2)
- TARBP2 (TARBP2 subunit of RISC loading complex)
- ZBTB45 (zinc finger and BTB domain containing 45)
- ZKSCAN2 (zinc finger with KRAB and SCAN domains 2)
- ZNF358 (zinc finger protein 358)
